Meier-Gorlin syndrome 1
Saccharomyces cerevisiae S288C, Alliance of Genome Resources disease annotations

A Meier-Gorlin syndrome that has material basis in homozygous or compound heterozygous mutation in the ORC1 gene on chromosome 1p32.

Identifier: DOID:0080512
Synonyms: MGORS1; ORC1-related condition
Parent terms: is a autosomal recessive disease; is a Meier-Gorlin syndrome
Evidence codes: IEA electronic annotation

Associated genes (2):
- ORC1 (origin recognition complex subunit 1): implicated via orthology, IEA based on ORC1 (Hsa)
- SIR3 (chromatin-silencing protein SIR3): implicated via orthology, IEA based on ORC1 (Hsa)
